# Facies

Organism: Homo sapiens
Source: DisGeNET, all sources
Class: Organism Attribute

Score 0.3 or more (10):
JAG1, DNMT3A, FMR1, TBCE, ADAMTSL2, MSL3, AFF4, CHD8, CCBE1, RAB40AL

UMLS: C0282631
